Organism: Schizosaccharomyces pombe
Source: PomBase single-locus phenotype annotations

Genes whose perturbation gives this phenotype (3):
- num1 (dynein-anchoring factor Num1): num1delta (deletion, microscopy) PMID:25736293
- for3 (formin For3): for3delta (deletion, microscopy) PMID:26960792
- arp1 (centractin family actin-like protein Arp1): arp1delta (deletion, microscopy) PMID:25736293

Further genes annotated to more specific terms (39):
- peg1 (CLASP family microtubule-associated protein)
- ras1 (GTPase Ras1)
- cfr1 (CHS5-like protein Cfr1)
- atb2 (tubulin alpha 2)
- tip1 (CLIP170 family protein Tip1)
- shk1 (PAK-like kinase Shk1)
- apl3 (AP-2 adaptor complex subunit Alp3)
- bch1 (ChAPs family protein)
- ssm4 (dynactin microtubule-binding subunit, p150-Glued Ssm4)
- scd2 (Cdc42 GTPase complex scaffold subunit Scd2)
- rgf1 (RhoGEF family guanine nucleotide exchange factor Rgf1)
- tea4 (tip elongation aberrant protein Tea4)
- kin1 (MARK/PAR-1 kinase Kin1)
- mal3 (microtubule-binding protein Mal3)
- atg24 (autophagy associated protein Atg24)
- pil1 (lipid binding protein Pil1)
- efc25 (Ras guanine nucleotide exchange factor efc25)
- tea2 (kinesin family plus-end directed microtubule motor Tea2)
- pmo25 (mo25 family protein Pmo25)
- pom1 (DYRK family cell polarity protein kinase Pom1)
- orb6 (serine/threonine protein kinase Orb6)
- apl1 (AP-2 adaptor complex subunit Apl1)
- rho1 (Rho family GTPase Rho1)
- rga3 (Rho-type GTPase-activating protein Rga3)
- fhn1 (eisosome assembly protein Fhn1)
- mod5 (Tea1-anchoring protein Mod5)
- scd1 (RhoGEF Scd1)
- efr3 (protein efr3)
- rng10 (protein Rng10)
- rga6 (Rho-type GTPase-activating protein Rga6)
- its3 (1-phosphatidylinositol-4-phosphate 5-kinase)
- tea1 (cell end marker Tea1)
- mas5 (DNAJ domain-containing protein Mas5)
- pck1 (protein kinase C (PKC)-like Pck1)
- sle1 (protein sle1)
- nda3 (beta-1 tubulin)
- cdc15 (F-BAR domain protein Cdc15)
- ssa2 (heat shock protein Ssa2)
- fic1 (contractile ring-membrane anchor Fic1)

Phenotype: abnormal protein localization to cell cortex during vegetative growth
A cell phenotype observed in the vegetative growth phase of the life cycle in which the localization of a protein to the cell cortex is abnormal.
Identifier: FYPO:0000928
Synonyms: abnormal protein localisation to cell cortex during vegetative growth
Parent terms: is a abnormal protein localization during vegetative growth; is a abnormal protein localization to cell cortex
Child terms with annotated genes: decreased protein localization to cell cortex during vegetative growth (12); abolished protein localization to cell cortex during vegetative growth (27); increased protein localization to cell cortex during vegetative growth (5)
